# ZBTB26 (zinc finger and BTB domain containing 26)

Organism: Homo sapiens
Source: DoRothEA, low-confidence levels D and E
Confidence scale: A (highest, curated) to E (lowest, predicted from motifs or co-expression)

Confidence E, positive mode of regulation (198):
TIA1, ZBED5, ZNF585A, CGGBP1, SUPT20H, DNAJB14, EDRF1, NKAPD1, ZNF280D, PRP4K, FAM219B, CCDC82, DIDO1, ZC3H11A, SCAI, PYGO1, ZNF507, ZNF354C, FBXO22, CEP97, MBD4, MTX3, ZNF780B, PNISR, ZNF253,
ZFP62, ATG12, DTWD1, TRMT13, KMT5B, EPM2AIP1, SASS6, ZNF599, ZNF512, PHF10, ZNF302, ZNF445, OBI1, CASP8AP2, WDCP, CLK4, ZSCAN29, DMTF1, TASOR, ZNF227, ZNF84, ZMYM1, DDX17, ZNF354B, CPOX,
ZNF182, GOPC, KIN, CCDC39, RBM12B, UBXN2B, NEK9, ZNF567, ARL6IP6, CEP290, HECTD2, PURB, ZNF322, SNAPC3, LATS1, TIGD1, ZNF354A, JRKL, AGBL3, MAP3K7, ZBTB34, ZNF891, KRIT1, ZNF234, RPAP2,
MPHOSPH8, ATXN7L3B, ZFC3H1, KHDC4, GXYLT1, MED23, TIGD7, HAUS3, ZBTB1, ZNF91, ZNF638, SF3B1, ZNF540, ZNF286A, ZNF12, TRIM68, MITD1, MOSMO, TIAL1, CEP44, POLI, ZNF24, ZBED8, PUS7L, ARL14EP,
ZBED11, TTC9C, NSD3, ZSCAN30, WDR5B, NLK, ICE2, ZNF345, RSBN1L, ZNF33B, ZNF248, ZNF594, CIBAR1, PDCD7, U2SURP, E2F5, MORC3, DNAJC16, ZNF510, ZCCHC9, CDK13, HAUS6, ZNF623, ABI2, RESF1,
KIF27, C2orf68, PHIP, RBBP4, C12orf76, ZNF397, THAP6, ZSCAN12, BBS10, ZNF260, ZNF169, KCNIP4, RPRD1A, ZNF37A, TRMT10B, TYW5, ZNF644, ZNF654, ZSCAN9, ALG10B, COA5, SLC25A30, RWDD3, ZSCAN26, CCDC66,
ZKSCAN8, ZNF606, DCAF17, ZNF785, TRIM52, ZNF471, ZNF140, ZNF175, AGO3, PPWD1, LIPT1, ETNK1, ZRANB2, RCHY1, ZFP14, GPALPP1, PAXBP1, NUP42, RGS17, ZNF493, MTERF1, IFT80, ZNF383, L3MBTL1, MED28,
ZNF776, MSL2, ZNF181, ZNF572, ZNF589, TSLIG2, PURA, CMTR2, ZFP90, ZNF546, ZNF558, ZNF197, TMEM68, RNPC3, BIVM, KCTD7, LUC7L3, PSIP1, ACVR2B, SNRNP48, TUBD1, ANKRD49, SPIN3
